Organism: Homo sapiens
Source: Harmonizome dataset DisGeNET Gene-Disease Associations
Set type: disease
Association: gene-disease associations curated from genetic association studies
Measurement: genetic association by data aggregation from genome-wide association and other genetic association studies

Genes (15):
- GRIN2B (glutamate ionotropic receptor NMDA type subunit 2B)
- NDUFS2 (NADH:ubiquinone oxidoreductase core subunit S2)
- DLG1 (discs large MAGUK scaffold protein 1)
- SOX10 (SRY-box transcription factor 10)
- EGF (epidermal growth factor)
- MECP2 (methyl-CpG binding protein 2)
- NOTCH4 (notch receptor 4)
- SNRNP70 (small nuclear ribonucleoprotein U1 subunit 70)
- CHRNA5 (cholinergic receptor nicotinic alpha 5 subunit)
- NDUFS1 (NADH:ubiquinone oxidoreductase core subunit S1)
- DRD1 (dopamine receptor D1)
- DNMT3B (DNA methyltransferase 3 beta)
- BDNF (brain derived neurotrophic factor)
- APOE (apolipoprotein E)
- POMC (proopiomelanocortin)

Set: Early Onset Schizophrenia
Link: https://www.disgenet.org/browser/0/1/0/C1656427
